Disease: anterior segment dysgenesis 7
Species: Homo sapiens
Database: Rat Genome Database disease ontology annotations
Description: An anterior segment dysgenesis that has material basis in homozygous or compound heterozygous mutation in the PXDN gene on chromosome 2p25.
Identifier: DOID:0080612
Synonyms: ASGD7; COPOA; sclerocornea with other ocular anomalies
Parent terms: is a autosomal recessive disease; is a anterior segment dysgenesis
Evidence codes: IAGP association of genotype and phenotype

Genes annotated directly (2):
- PXDN (peroxidasin): IAGP from ClinVar; IAGP from OMIM; IAGP from ClinVar PMID:17576681; 5 more
- RYR1 (ryanodine receptor 1): IAGP from ClinVar PMID:18414213
